GO term: animal organ development
Species: Homo sapiens
Database: Gene Ontology annotations
Description: Development of a tissue or tissues that work together to perform a specific function or functions. Development pertains to the process whose specific outcome is the progression of a structure over time, from its formation to the mature structure. Organs are commonly observed as visibly distinct structures, but may also exist as loosely associated clusters of cells that work together to perform a specific function or functions.
Identifier: GO:0048513
Synonyms: development of an organ; organogenesis
Parent terms: is a animal gross anatomical part developmental process
Child terms with annotated genes: kidney development (206); placenta development (64); brain development (516); sensory organ development (368); heart development (396); muscle organ development (176); gonad development (124); animal organ morphogenesis (585); respiratory tube development (66); lung development (64); pancreas development (46); animal organ regeneration (46); biomineral tissue development (51); skin development (174); maintenance of animal organ identity (5); hematopoietic or lymphoid organ development (38); embryonic organ development (250); gland development (214); animal organ maturation (17); genitalia development (23); cartilage development (90); convergent extension involved in organogenesis (1); uterus development (7); urinary bladder development (2); bone development (110); trachea development (4); mesenchyme development (172); adipose tissue development (24); gallbladder development (1); ureter development (9)
Aspect: biological process
Further genes annotated only to more specific terms: 1918
Evidence codes: IBA biological aspect of ancestor; IEA electronic annotation

Genes annotated directly: involved in, IEA (79):
HES5, SHH, ASCL5, WNT3A, ALX4, WNT7B, NBPF26, UBE3A, GDF3, GSC, MYOG, WNT3, BMP5, NTRK3, EIF2B2, WNT2, ENPP1, DLG5, FOXE3, NUP133, FOXP1, COL2A1, WNT10B, JAG1, GDNF,
LOXL3, ASCL3, TGM1, COL5A2, CELSR2, INSR, EPHA2, CASP8, IFT54, HNF1B, EREG, NKX2-1, CTNS, TGFBR3, AGRN, MEF2D, NKX2-4, CER1, APLP1, TBC1D23, WNT10A, PLXNA2, INHBA, CACNA1C, MEF2B,
EIF2B4, TGFBR2, MEF2C, COL1A2, WNT2B, NEK8, KITLG, PAX4, CSF1R, MYF5, HGF, NOTCH2NLR, LRRK2, ASCL4, DLL4, RBPJ, PAX2, FOXE1, COL3A1, FOXP2, GATA6, SLC2A10, ADGRV1, WNT7A, MYF6,
COL1A1, ST14, MYOD1, MEF2A

Genes annotated directly: involved in, IBA (15):
- CSH1 (chorionic somatomammotropin hormone 1)
- CSH2 (chorionic somatomammotropin hormone 2)
- CSHL1 (chorionic somatomammotropin hormone like 1)
- FMR1 (fragile X messenger ribonucleoprotein 1)
- FXR1 (FMR1 autosomal homolog 1)
- FXR2 (FMR1 autosomal homolog 2)
- GH1 (growth hormone 1)
- GH2 (growth hormone 2)
- NRG2 (neuregulin 2)
- NRG3 (neuregulin 3)
- RAI2 (retinoic acid induced 2)
- SOBP (sine oculis binding protein homolog)
- TLX1 (T cell leukemia homeobox 1)
- TLX2 (T cell leukemia homeobox 2)
- TLX3 (T cell leukemia homeobox 3)
